TP53BP1 (tumor protein p53 binding protein 1) (part 2 of 3)
Homo sapiens, TFLink, small- and large-scale evidence

Targets, continued:
PKIB DYNC1I2 FOCAD CWC15 FBXL9P ULK1 DDX42 RSPRY1 RHOF GFRA1 NBEA DST MOSPD2 POU2F3 FHOD3 TRAPPC3 ARL1 TAGLN3 PCBP2 CYB5D2 USP24 PRMT3 TMOD1 CSNK1G1 GRK6
MAP3K6 PPP1R12B C1QTNF2 ASB8 DNAJC2 PIANP SPOP WDR77 RAP1B TTBK1 LENG8 IVNS1ABP NFKBIB BMPR1B PASK CCDC138 ARSJ ETV5 ACACB IQCK CAPRIN1 USH1C DGCR8 SDC3 TMEM125
HSDL2 CDC25B PARS2 GSTZ1 ADGRE2 TRIP13 ATN1 EXT2 FRMD6 CREBRF NACC2 PNRC2 PLPPR1 MRPL3 TAPBP HEMK2 ZNF670-ZNF695 MARK4 NCBP2 FOXD3 NFE2 TUBG1 AKT2 PIWIL4 ZNF805
ANKRD16 PRPSAP1 DCUN1D2 RPL8 MTDH CTPS2 GNB1L IFI35 RGS7BP E2F8 EXOSC1 GPR21 ZNF317 ATAT1 TMEM150C RPS6KA5 COL27A1 THBS2 PSAT1 SNX19 AP1M1 DSCAM TAB1 S100A4 H2AC11
ARHGAP44 RNF14 SLC25A24 PIERCE1 SLC17A8 DAZAP1 HEATR1 ALMS1 ST3GAL5 CDK5RAP1 MAP3K14 RPS10-NUDT3 USP14 XPO4 ZNF496 GRAMD2A IFITM3 NIT1 MYL11 LITAF ZNF75D ELL2 HMGCL LNP1 MAP4K2
STK3 DCUN1D3 PFDN6 TBC1D8B ATP5F1E DNAJA2 TMEM65 TTK DUSP6 RAVER1 MIER2 CPT1C MID1 KLHL32 AKNA LRP1B CLDN10 DYNLT5 TMC6 KIFC2 VANGL2 SH3GL2 EDF1 SLC19A3 SMAGP
NDUFB8 BAHD1 KLHL23 TEKT3 FDX2 CFAP410 ACOX1 FADS2 POMGNT1 GOLGA5 EWSR1 NBPF14 CRABP1 ABHD17B MYD88 ARHGEF3 TPGS1 PTEN GRTP1 TAFA2 VARS2 SOWAHD KCTD20 FRMPD2 NBEAL1
CD2BP2 NUDT12 TOB2 ADIPOR1 MMAB MBTPS1 TMED3 NME4 CITED2 CKM KCNB2 ZNF860 PAXIP1 NATD1 CILK1 DOCK1 NAA35 CDC40 RASGEF1B CAPZB SOS2 NDUFAF6 MLXIP LHCGR VPS13A
USP44 OSMR TOP3A CD109 MROH6 TMCC2 OXNAD1 ATOX1 RGS22 ARAP2 GUCY1B1 C2orf69 COQ8B BRAP SLC60A1 PCCA PRSS50 ARAP1 TMEM147 TNFRSF10C BCL6 ACTN1 RAB25 ABHD2 CEP104
PLCXD1 AURKA RNFT1 SIAE SDE2 RAD54B MRAP2 ASRGL1 PPP1R36 ODAD4 MCM3AP SDF2L1 RHEB MED18 SNAI2 SYCE2 HSH2D DYRK1A PPARD RTTN PAQR4 RPS15A SPATA32 STXBP3 SLC25A35
BNIP1 ORMDL3 MACROH2A2 MED28 MISFA FOXO3 PCNX1 CTSD COG2 AS3MT SH2B2 PGBD2 OGFR SETD5 STAT5B RAD51 DAG1 YIPF5 GADD45G USP43 NKD2 MGST3 KIF13B ZNF658 DEPP1
NFXL1 RABL3 COX7C MARCHF3 ZAR1L TRIAP1 DUSP1 METTL8 CLSTN3 C12orf43 FAM120B POLR2J2 RANBP6 STK38 GGACT PDE1B GPHA2 SCARB2 BUB1 NAXE DSTYK SRSF7 MYCBP2 NRDE2 CSF1
RAPGEF3 LDOC1 ATG4C SEC24B GARRE1 RUNDC1 GNAI2 WDR41 CHMP3 TNK2 REEP6 FGF14 KLHL13 CBLL1 PLK2 PPHLN1 HNRNPH3 CCNA2 ADGRE3 FAM32A SLC39A7 SHBG ZMYM1 BAZ1A RPGRIP1L
SLC12A5 TUBGCP5 HSF2BP YRDC SAMHD1 SAPCD2 LRATD1 ABHD5 TRIM32 OGFOD3 PLOD2 CNOT7 CNOT6 USP16 ATIC SYCP2 FRAT2 MACROD1 GTF2H1 ABCC9 SAP30 BRD9 PLXNC1 CIMIP6 IL23A
RNF2 ATG14 PSMB1 ZNF649 TMPPE CFAP144 TNNT1 LYSMD2 AURKB ZEB2 TGS1 TRIM23 CCDC152 LRAT SLC2A6 ZFP2 COA3 SGPP1 SNX2 SCML2 HECTD1 SUGT1 TAC3 ENOSF1 CPZ
USP53 SNRPB PUS3 EMC6 RHOBTB3 CALN1 SHISAL2A BYSL SOX6 HERC5 MOB3C RBPMS CDK2AP1 CLEC1A ERBB3 CCT6A RPL23 CCNT1 KLF13 MAGI2 MBD6 AP5M1 ETV6 MAPK14 TNFRSF21
EIF4A1 CAND2 GPHRB MED4 EXOC3 MRPS33 RPS6KB1 ABTB2 THOC7 TUBB4B GEMIN6 CGRRF1 TLK1 SNCA TCEAL1 FHDC1 SERPINI1 TUBA1C DCP2 RBL1 TRIM22 TATDN2 NDUFS3 PRR16 LZIC
PLEKHM2 LSM7 MXRA7 MIF EIF1AD RAB6B IK UNC13A CASP8 KLHL8 ETV3 SNRNP200 PITPNM2 NQO1 ENPP5 SKIC8 CEP41 SLCO3A1 POLA1 TSNAX-DISC1 SNUPN FTH1 GPX8 C11orf24 ZNF646
AP4S1 TRIM56 PRR12 CBFB ZNF497 AKAP12 RALB MYO9A SSPN SLC35A3 SAYSD1 APC2 VHL SNW1 PLA2R1 ODF2 SUCLA2 PXT1 SMIM29 SMPD4 NEURL4 DNMBP YWHAB NPTXR SENP6
ATP6V1E1 MPP1 IGSF11 ZCCHC10 TSPAN17 GARIN5A UBLCP1 RBFOX3 VAT1L FUBP1 CCDC77 MOB4 DPY19L2 AKAP5 PRKG1 VPS13B SLC25A1 ANXA6 CDIN1 ACTR8 LUC7L2 RELT CATSPERT NDST2 TOR1B
DLD PRR14L CCDC88C EXOSC3 ZNF282 MAPT UBE2Z GLIPR1L2 TIPE1 MDN1 ZSCAN10 RTKN2 TRIM9 KNL1 ZNHIT6 KCTD6 LPAR1 ANXA11 CHCHD6 ZNF418 STPG2 RBM22 BMI1 FADS1 SREK1
GRID2IP LPCAT4 PKMYT1 RHBDL2 CSNK1D CHKB ZNF765 OPHN1 SSR4 ZSCAN18 SLC16A9 SNRNP27 DENND5B IER3 FAM174C CAMLG PHTF1 TLN1 CDC123 HCCS TSLIG3B RNF114 MYG1 PSD4 GMIP
HNRNPD RSPH4A MOCS1 SLC39A10 EPOR PSMB3 SLC41A3 ZNF829 LDHB TMOD2 C1orf54 XPOT PELI2 CAV2 FTCDNL1 FABP3 CAGE1 MORF4L1 TINAGL1 ERICH3 ZCCHC9 TONSL OTUD3 SLC27A3 FANCE
IPPK HTRA3 ZNF736 TBL3 DIDO1 ERCC6L SIRT1 ZNRF3 CALCOCO2 PNMA1 FBXL6 TTC8 ASF1B GFOD1 SNTB1 SMC1B SNX17 CASZ1 HNRNPUL1 CLK2 FAM107B PLCB2 FAM110B STN1 PEX12
STXBP2 CCNYL1 STAG2 SLC45A4 C7orf25 CCDC18 RBL2 DCP1B MMP24OS GTF2H3 HACD4 TRMT61A ARPC5 DENND6B TMEM41A ZFP82 PEX14 PARP2 KRT8 RIMS2 ADAMTS7 ULBP1 COA7 FKBP10 PTBP2
BIRC6 SLC18A2 WTAP TOM1L2 RRP7A ZNF445 VCAM1 RIC8A PWWP3B AP4M1 DCTN2 BAG1 ENPP1 TM9SF3 FANCI CTU1 SH2D7 ADIPOR2 SYPL1 IFNGR1 PRRG1 ANXA2 PYCR3 RPS18 CGB7
MAFK YDJC GLCCI1 ANAPC2 TRA2A TOX4 PRSS45P PURG AHNAK WNT7B ABCB6 CEP44 VCL HINFP RUFY2 CTCF ZFAND6 ACBD4 RPS25 ZNF345 CTSZ DGLUCY ZNF792 PCBP4 DNAJC17
MVK EBP RAP2C ZNF781 SHROOM3 CCDC82 KIF18A MAP3K8 RABGEF1 MTO1 CYP27A1 TESK2 TK2 LNPEP EEF1AKMT4 RAET1G TMX1 DHX29 APPBP2 COX6C SFRP1 CSTF1 UXS1 PHYHD1 CENATAC
COG8 UCK1 CTBP2 SGO1 CLCN7 RASSF7 GLIPR2 TSC2 RSRC2 GPR50 PITPNM1 PKD2L2 SYNGR4 EFS NME1 SLC25A40 NUCB2 DAGLA RAP2A CPD DHX58 UBIAD1 PFDN2 EVI5L ALKBH4
ARMH3 FZD4 ANKRD36B ANKHD1 GLRX CXCL2 GREM2 CCDC85C RPUSD4 CREBL2 SLK SPATA6L MEX3D STX12 CASP6 GHRHR VRK2 NBEAL2 SMIM1 CDKN1A ISM1 PPP1R18 PARL ZNF296 SENP7
SARS1 COPRS SLC6A11 INVS NID2 GPX3 IER5 OFD1 RIMS1 MTIF2 COCH CEMIP DTL DIP2C PITHD1 TAX1BP1 VAMP7 KNOP1 NUBPL CACNA1C CPLANE1 TMEM67 LRRTM3 CD99L2 PPEF1
ARSK ZNF610 COL1A2 MYSM1 TAF1B ORAI3 NUP93 SH3GL1 MYBBP1A LURAP1 TAS2R14 SCML1 FASTK BEND5 LXN CSKMT BTBD9 ETAA1 JUN IFITM1 SYNM IFITM10 FBF1 RNF38 FXN
RIPK2 AQP11 CLSTN1 S100A2 ZNF7 AGBL4 AP1S3 H2AZ1 ALG5 TBC1D14 SLC25A42 VPS36 BCL11A PTPRU ST7L RNASET2 SPRYD7 GTF2E2 SYT3 TPBG AQR YPEL3 FBLN2 DPH5 HEATR5A
RBM27 SNX12 PCGF2 HNRNPR SARS2 NR6A1 THAP7 ZNF718 RIOX1 RMI1 THTPA MIF4GD COX7A2L NAAA KMT2D UBE2H CAB39 VEGFC SCN5A NOP53 NUCLEOLIN RALGAPB SLC12A8 PEAK1 TMEFF2
GNL3L GARNL3 TMSB10 SLC38A4 RO60 EEPD1 TMEM82 CASP4 TMEM120B CCL2 TRAIP KDM4D PDP2 TXN PIK3CA SNX21 IL4I1 SLC35B1 RIBC2 ENOPH1 FBXO34 R3HDM1 TNNI3K ARFIP2 NFKBIE
ADGRL2 ING2 CEP43 GTPBP3 LRRTM4 PAG1 TBC1D12 BLM CD99 BCAS2 JOSD1 FOXB1 SLC8A1 EPB41 TNFAIP8 CNOT4 ZNF570 SEMA4C ARID5B DAXX SLC12A4 MED14 CCSAP MAP6 B4GALT1
MORC4 METTL25 SNRPG RNF40 KLHL14 RAB15 ZNF197 HVCN1 TOR2A CCDC80 P2RX6 TIGD6 POLR3E BRCA1 TMEM101 CBX5 CREB1 CBLN3 HSPBAP1 TOMM5 SPMAP2L CACNG4 PREPL CDH2 NACA
TRIM39 DNAL4 DNAJC16 EDARADD HINT2 USP49 CAPN15 TMEM94 GOSR2 SPRYD3 EN1 PRAF2 SLC30A7 SLC25A13 GRAMD1B CENPE IDS NHSL2 SF3B3 MTM1 CANX KIF20B SMS HDAC3 IFNAR1
SLC16A13 YAP1 BANF1 SLC27A4 PRICKLE3 CELF6 MYOCD NOP56 RAP1GAP2 SLC35F1 NFKBIA FASTKD2 GNAT2 AGAP1 SURF2 UBE2F-SCLY RANBP2 PTPRS ANKRD13B KIF19 MYO5B NDUFS4 DNAJC25 FBXW9 ARPC2
FHIP2B ATXN2L C1orf35 TTF2 HSPA14 DYNLT2 ZSCAN31 NFYB ADGRL4 DAAM1 GOLGA3 LAMP2 DFFA CELSR3 NOSIP FEZ2 TIMM8B CLP1 CAMK1 TMEM79 GPR146 ELOB MAML3 C5orf52 CAPZA2
NAGK GBA1 AGPAT3 METTL3 ZNF319 FBXO2 FAM89B USP18 C1QL2 FGFR3 USP54 CCHCR1 CTNNBIP1 RNF31 ZNF490 MASP2 ZBED6 PALLD SCYL3 MAP7D1 RPS6KA1 ABI1 GLI2 HGSNAT NHLRC4
LONP2 COPS7A LYPLAL1 CCNE1 PHACTR1 RASSF3 MYOZ3 SOCS1 GLCE ZNF775 TMEM221 TCF25 NDUFC2-KCTD14 TARS3 TMEM220 CENPU SLC9A5 SAP30L LSS RAG2 HPGD VAV3 GABRQ PSMG2 ZNF74
ANKRD37 VCF1 STEEP1 DIRAS3 DMC1 CENPL ACLY PANK2 WDSUB1 MRPL45 ZNF746 SMPDL3A STK17A NDUFA12 TRIM8 CASC3 TMEM25 UBE3A SOX2 DBN1 SMIM10L1 ZNF431 B3GALT6 CRIP3 RASA2
ATP11C STC1 RELCH ZNF527 CSMD2 SYT12 ZNF34 TMC7 MANBAL MAN1C1 DHX57 SHROOM4 EXD3 SGTA RUNX1 JTB PPP5D1P GNG4 TBX6 ETV2 RASSF5 CEP112 TOMM34 UQCRC2 GDI2
OLFML2A AP2S1 ANKRD18B SEMA4F RAB11A PCNP OSBPL9 USP30 PIKFYVE VTA1 ZSCAN29 RHOC PAM ZNF81 HELQ GAL3ST1 NFIC RB1CC1 NECAB3 RMDN1 REV3L AGTR1 ALG14 CLTB MORF4L2
COG5 PHC1 RSPH14 CENPH ARL2-SNX15 SPIN1 GASK1A UQCRQ RPL7L1 MRPS15 FEM1A UTRN GDF5 DISP3 MTLN ZNF174 ZNF417 TOMM22 RIOX2 ANKRD12 MAP2K7 SEL1L2 CADPS TRIM33 KDM3A
CHMP6 STYX LTAP1 ZFPM1 ERLIN1 ZMYM3 TMEM141 MDC1 HMGA2 KIF23 CDK2AP2 KCNS3 PABIR3 STIM1 NPEPL1 CEP85 NANP DCLRE1A HMCES DUSP28 GNA11 TOR1AIP1 THAP10 TMT1B RHOD
MAPK8IP3 ZDHHC21 KCTD11 ARHGEF39 POP7 UBE3B KCNAB1 TTC13 SEPTIN10 SKA2 PPP2R5B FAM185A ZNF444 IMP4 P4HTM SLC22A23 UNC119B GNG3 PJVK DUSP3 NDRG2 RC3H2 PNPLA7 POT1 SLC31A1
MBD2 USPL1 ATP1B2 CDK9 NEURL1B ZNF321P ANOS1 EBPL NMB SCAI STK26 TMEM127 RBM45 DDX56 UGCG ZNF442 CSRNP2 MAP3K3 SPATA13 PAPSS1 ERICH5 SSH2 YME1L1 CKMT2 SLC2A4
C5orf22 CRISPLD2 SYNE4 USP22 GAS2L3 ELAVL2 KCTD13 CDC16 LPCAT3 NINL RABL2A FGF2 ZNF76 CPEB3 PRRT2 KIFC1 ST6GALNAC4 TRNT1 POLR3K FAM86C1P ZBTB10 REEP1 ITGA11 NDUFA2 KCTD21
KCNA3 SHARPIN COQ4 TMEM200B RANGRF PPP2R2D ECSIT AKR1D1 CHGB PDE12 ESCO2 UEVLD POLR2J ARHGAP10 ERV3-1 PPIG TRAPPC8 HIRIP3 PSD3 GTF2F1 MIX23 APH1B SMARCE1 RTN3 SGSM2
VPS35L DNAJB1 SYNPR NDUFAF5 RAB2B ZNF446 FLOT2 USP2 PRKX CES2 NUDT3 LRRC32 CFAP298 MAGI1 TRIM36 ZNF224 FNDC3A MASTL RFX7 BOD1L1 RAB3A SIRAL2 PRR4 TTC14 GYG1
SEC14L4 USP15 ZC3H15 PNISR CDC26 CLIC1 LYPD5 GADD45GIP1 CENPC ZNF154 GGCX GKAP1 POLD1 C1orf174 DAZAP2 UBE2C ITPR2 AGO1 ID3 TRUB2 ME3 NBPF1 ATRNL1 CELF2 CTHRC1
PEX2 MBLAC1 ANAPC11 CACNA1G EIF5A ST3GAL1 SHQ1 PACC1 SLC25A4 UFC1 RTL6 GCH1 MCF2 ITPR1 CMC4 PYGO2 FOXB2 ADAR SHLD2 CFAP57 CNKSR3 NEBL ZNF324B FBXO24 ELMOD2
NDRG1 LSAMP PARP10 ZNF318 STK36 CYB5R1 MMP2 SLC38A9 PHAX GABRE PSMA4 RGL2 MTRES1 PSMC1 ASH2L PDCD10 LRRC8A ZGPAT THOP1 PPM1A LTBP4 XPC ZNF18 DUSP4 TRAM1L1
BBIP1 LEPROTL1 B3GALNT1 RNF41 NFKBIZ LMF1 EHMT1 ZNF526 SYN2 RACGAP1 XKR6 MPRIP MEGF8 MBTPS2 TMEM259 NTM RAD52 GALE RGS19 FMC1 NDUFB1 NFRKB GGCT CBFA2T2 DNAL1
MAD2L2 RABL6 WRAP53 ZNF281 PBX2 TIMM13 TYMS COMMD2 SMAD9 ARMCX6 RNF216 FLRT3 SUMO3 ALG9 PAK1IP1 BCAP31 AP2B1 SLC67A1 NFX1 MICU1 NUP155 ANKMY2 GATAD1 ERC1 SEC61G
SYDE1 ELN CLDND2 SEL1L USP39 FBXO36 CKS2 CPNE3 COMMD5 DENND1B ATF7IP ZWILCH GLT1D1 DOCK7 ZC3H12C DPY19L1 STARD4 ZNF300 KHDRBS1 LRPPRC SLC35F3 AXIN1 NBPF11 IL10RA RFC5
CACNB3 RPLP1 SVBP FABP7 MRPL34 COL24A1 ABCC10 DYNLL1 SAXO5 COL11A1 PIP5K1C SHISAL2B SLC16A5 CROT MIB2 PCTP DYNLT3 FXYD7 SH3GLB1 DUSP19 LZTFL1 PTPN23 SPHK1 ADAMTS16 DECR1
FZD3 POLR1C CTSC LIMS2 USP6NL MLLT1 ARHGDIA CLU ABR MYEF2 EMD TAPBPL ATXN10 PNPT1 WIPF2 ARSD MED13L POU3F3 ITPK1 ANKRD27 SELENOS ASAH2B ERN2 FTSJ3 COL5A1
PPCS RGP1 ZNF222 AMZ2 TRPM3 MICAL3 KATNBL1 SPART TRIM16 ARPC3 AFG2A PPM1L NAALADL2 XPNPEP1 DENND4C FOXK2 GRAMD2B B9D1 NGF RTL8C CDT1 ZNF143 ATG12 ORAI1 CALM1
ZNF688 PPP1R15A ALDH1B1 CCDC181 DDR1 PQBP1 HTATSF1 TSFM ARMC1 TTC39C SPCS2 TRIM65 STARD5 NR2C2 RAD9A CEP19 STOM TMEM256-PLSCR3 TRAF4 IVD ZNF91 HS6ST1 STOML2 TMEM143 PFDN1
MICU2 SUPT4H1 RGS20 EEF1AKMT4-ECE2 RLF CLUH HELZ WDR47 CNGA4 HSP90AB1 FAM13A DAB2IP CS STRN3 SUB1 HSD17B1 ASPHD2 ASF1A BAZ2B SERPINH1 ISOC2 KLHL5 IWS1 MED1 YBX1
MTPN LRRC8D NUF2 DPYSL3 C6orf47 SRI ZNF24 PPP4C INTS2 LMF2 TSN ARSL BIRC2 CNBD2 TIMM22 GTF3C4 MAPK3 GJB5 TUT1 CEP57L1 WDR36 STAU1 COPZ1 FBXL8 ADAMTSL1
DCHS1 DNAJC11 RERE EBAG9 C2orf81 TBC1D10A CD82 LIPE CDK5R1 ARMCX1 NPRL2 CDC42 DROSHA EPHA3 SNAPC3 FAF2 ZNF536 ACAP3 BAIAP3 SIX2 ZNF501 KATNAL1 BMP4 PSMB9 IFT25
GK5 MFSD2A FCHSD1 M1AP DIO1 KIF14 ST6GALNAC5 PPIF SALL1 RGS5 BMP2K LINS1 MN1 HS3ST3B1 COPS6 RPL7 PLP1 RFK UBA5 REPIN1 ETHE1 PPP1R42 BANP ZNF441 PBK
WDFY2 FAM193B SPRED3 CORO7 CFAP68 ZNF264 PSMC2 DNAH10 SOCS6 HDGFL3 COX5A OXLD1 ZIC2 TTYH3 MUL1 PIGC DMRTA1 EXOSC7 TMX4 PBX4 CFTR KLKB1 DEGS1 MIMS1 KLHL17
TMEM35B LRP2BP OS9 USO1 PAM16 EEF1AKMT2 ZNF878 RPL37 GFI1B ADAM29 GRPEL2 TNPO1 ATF4 EFCAB12 PSMC3 TRIM6 ARFGEF2 APEH ALG10 SOAT1 MTCH1 ESYT1 CCM2L NKAPD1 ZNF766
TRAPPC2B IMPDH2 HJURP RUFY3 DEPTOR CLK4 EDEM1 MPZL1 PHAF1 USP1 USP5 GFUS PARD3B MRPS27 LYPD6 TWIST1 BIVM RUNX2 KLHL24 NUP37 AP1M2 TRIB2 DYNC1H1 CNTFR PNKP
PDCD5 ABCG1 ILRUN SEPTIN3 MAK EPC1 SEC16A PGAM1 TMEM177 COL1A1 VWA1 PLAGL2 RAB3GAP2 CALR3 OSBPL7 GABPA LRRC1 VIPR2 SHC1 EIF4B RASAL1 ANPEP LAP3 CAPN12 MRPS21
ZCWPW2 MRPS5 MEGF6 CFAP221 MAP1B SIPA1L3 HES4 PIK3R2 DDB1 SERINC4 NCAPD3 TMEM14C MAML1 PIAS1 POMT1 TMED9 ANKRD49 SLC44A1 TBX22 EXT1 FOXO1 NELFCD GPAT4 SESN3 LRRN2
KDSR TMEM63C RALA CMTM7 FBXW2 STMN3 AGO4 CMC1 TRAK2 TAFA5 TRAPPC12 CEMP1 GALNT18 STK32A FKBP8 ANKZF1 MTMR12 ZNF609 EXTL2 ZMYND11 PTGES CPVL GTF2IRD1 GIPC1 PM20D2
LAMC2 URM1 EHBP1L1 CCDC13 ITGB5 BCL2L1 CIRBP NEO1 PARP11 ARHGAP28 NBDY ATAD3B ANKDD1A LRRC10B MITD1 TLL1 SHLD1 SAMD4A PEX13 PAX3 MELK DLL4 SAMD15 ANKRD11 LRRCC1
PHF6 ZNF559 SIRT5 ZNF521 RARB YARS1 ATP5MJ MLH1 ZFP36 MRPL51 CAMSAP3 CDO1 ENTPD3 RCL1 NUP160 SCO1 FMNL2 ZNF101 FUNDC1 PDIK1L PHLPP2 LRRC17 GRPEL1 ZIK1 SLC17A9
PYM1 PCDHA4 ZNF449 CERK ZNF708 HMCN1 SLC38A1 MCCC2 SLC7A1 CDYL TFDP1 F8 GALM TSLIG2 ATP10D CHMP2B RIBC1 TERF2IP L1TD1 MSI1 ZNF518B YWHAQ FSCN1 M6PR SSR3
DYNLT1 TM9SF1 JAGN1 SSR1 CCDC88A EXOC8 RPL11 WDR5B PAOX WNT2B SKA1 APOL2 RFFL PCDHB10 DGKE FAM53A TBC1D2B MCM6 ADAMTS20 UPK1B IFI30 GMEB1 BOK DGUOK KRT10
SUN1 GNPNAT1 PTDSS1 HMGXB4 FSTL1 THNSL1 KLC2 PTOV1 FIRRM LGMN H2BC5 TFCP2 CAT ERCC4 PTPN21 CHCHD2 SERTM1 SAMD10 MCAM CIBAR1 UQCRH INSIG1 BICDL2 ZBED1 KLHL36
RCE1 DENND3 RBPMS2 FGFR1OP2 PCYOX1L TMEM126B CCNL2 CAMTA1 SGSM1 CD47 TMEM254 VPS37D PHF7 OGDH FNDC11 MON1A JAK2 UCHL3 TET1 AHNAK2 CNPY4 UHRF2 DBF4 ERBB2 RRM2
CALM2 DNM1 FABP5 MYO1B MAGEF1 PAWR PPL GTF3A WNK1 PLK3 ORAI2 HYCC2 FAM167A MON2 ATP1A2 DIS3 ARRDC2 TWF2 PPIL4 PIM1 GPR160 CECR2 PRRT3 BAG3 ARRDC4
DEPDC1 IRF6 SRP68 ZDBF2 CNOT1 KIF17 ZBED5 C3orf38 BLTP3B ATF6 ZFAND4 TMEM217 DDX18 LRTOMT METTL18 ZFP1 IPMK SKIC3 UBE2Q1 ZNF280B CCNC SYT9 NPIPB2 KCTD8 ENDOG
FAM50A MAZ SPMIP8 SEC24A TMEM170B NDUFC2 FDXACB1 ATP13A4 DHFR NUCKS1 KDR AK9 COA1 TMEM183A MRPL49 PLEKHG1 NDUFA10 TMEM91 NUPR1 DYSF SHANK2 PTPRZ1 AZIN2 SF3B6 P4HB
FRAS1 TM7SF2 ZNF512 APEX1 UMPS TNIP3 UNC45A EIF4G3 LSM10 PLAG1 RAPGEFL1 MAPK1 BTBD6 LRRC49 POLR2E ADCY3 RPP38 DUSP23 ASCC2 CRYZL1 CA8 UCHL5 BBS10 NOTCH3 DICER1
COL7A1 RPL41 RRP1B GPBP1L1 SNRPE NMRK1 CYRIB GTPBP1 POLR2G SPPL2A DOLK SIAH2 EXOSC10 C1orf159 TCEA2 PIP5K1B SUMO1 NUP133 PHF20L1 CD72 SPDL1 GPD1 YBX2 TES MAL2
TTI1 TSEN15 MFSD11 KIAA1586 RNASEH2B IP6K2 LANCL2 FURIN EIF4A2 TMEM223 PIGH HSPA1B ACER3 WIZ BAG5 TMEM250 MRS2 GPX1 CHD3 TSPAN18 DARS2 CUX1 ZNF576 TUBB6 RHOA
CARHSP1 C1QTNF6 MKRN1 GXYLT1 TFF3 GPR137B RANBP9 FAH AK6 GABARAPL1 POGLUT1 WEE1 PANK3 PXDN MYCN CARMIL1 UBN1 HERC4 TAOK1 HIBADH TPR EMC2 PHC2 SEPTIN11 ARMH4
RNF128 PKNOX2 AMPH PEDS1-UBE2V1 RPE65 RHBDF2 TUBB2B SPECC1 THRA BDP1 CP TMCC1 PRKDC AFG1L MSI2 RHEBL1 MAN2A2 NPEPPS WNT9A MAP3K10 RDH5 MTSS2 TMEM38B UBXN2A CYBC1
OAS3 EMC1 BACH2 FUT4 FAM149A TAFA4 C1orf21 KMT5C NUDT4 SLC15A4 ITGA6 LMNB2 PARD3 FRMD4B ENKUR TAP2 SAMTOR METTL2B ERRFI1 SCAMP4 SOCS2 C6orf58 GNAQ MYH7B NCDN
FBXO9 SLC39A1 KRCC1 SFXN2 IGDCC4 RAB42 SP9 GUK1 USP37 SAMM50 DUSP12 BAALC NUTM1 NRBP2 ACAD10 CUL9 IFT140 EFHD2 UBAC1 LIMK1 GANAB BLVRB IFI27L2 AAR2 EPG5
STEAP1B RTN4R PREB GPA33 ANKRD26 NDUFS2 TBPL2 ANKRD28 HSPB6 PPP1R3F KIAA0319L ANGPTL1 CDH8 EMILIN3 SCAP URB2 SPTBN4 GALNT10 ELMO1 DEUP1 DDX46 KPNB1 SELENOI CUEDC2 HEG1
PPFIBP2 DAW1 NME7 PNO1 PIGN L3HYPDH EIF2B2 BABAM2 RAD21 NUDT22 IFT57 PKIG MAEA ZNF17 ZNF182 TSPAN6 CCDC69 ZNF596 PRKAG2 ANKRA2 COPE TFIP11 FAM13C BCR FCSK
WDR76 GARS1 CNOT2 ANKRD13C-DT SRSF9 CLIC4 FAM133A PRR5L CACNA2D1 FHL1 MRPS9 CDK18 NSD2 GPSM3 NQO2 ITLN2 TIGD2 ZNF507 CDC50A BGN POLG TAOK2 RNF4 PYGM FN1
ALDH1L1 PSTK SH3BP2 PWWP2B RFXANK DIPK1B CCDC38 GTF3C5 ALDH7A1 ZNF550 SGO2 ICAM4 FLT4 PCNT WDR89 RPL17-C18orf32 STK17B SCX ZNF428 MSL2 ESYT3 GRM7 GNL1 PTGIS DNM3
SRGAP2 REXO5 MTHFD2 ANKRD40 EXOC6B RICTOR RCCD1 FN3KRP ZBTB34 RPS6KC1 TBC1D10B TMEM132D ROCK2 RSL1D1 EMC3 SPTB COPG1 EMC9 SCUBE3 HSD17B6 YY1 KPNA3 COL3A1 LNPK UTP15
EIF3I ABAT CZIB RNF122 IQCB1 NOL8 SFXN5 C14orf132 OBSCN-AS1 JUP SIX5 TP53I3 ZBTB25 TAS1R1 TCF24 ZFP41 RFTN1 APPL2 TMEM87A CDC42EP3 GPR155 AFF3 UBE2D3 PLAAT3 AGGF1
CPT2 KLC3 SCAF4 ZNF821 MALT1 TDRD3 TEDC1 ISLR2 SIRPB1 PNMA8B COPG2 GLUD1 MXD4 BACE1 TSR1 GPALPP1 RABL2B SSNA1 TAF15 FHIT SUMF1 ISG20 SPAG8 CHCT1 PIGO
VCAN ANTXR1 TCN2 ACTR3B ARL8A SEC22C LIN28B INTS11 TIGAR PIH1D1 ARHGAP11A GAP43 NGFR KRABD3 SYTL2 ZNF354A RAE1 PMEL RRP15 PPCDC ING1 TOM1 PTBP1 TFAP2B SPARC
KATNA1 DCTN5 CIB2 TTC1 FST NDUFS7 ZNF140 CEP350 DMD ZNF620 PHF3 BCL2L12 MNMIP1 DERL2 CACNA2D4 NCKIPSD PRIM2 OBI1 ACVR2A GAL3ST3 SPAG16 ZDHHC18 TGIF1 SNAPC1 ZBED4
FIBP ACIN1 ILK PPP2R5D FAM50B GJC3 HYAL1 TP53INP1 COX7B SLC19A2 TUBB MKI67 PKN1 HDAC1 COX6A1 USP45 UFSP1 ACAD11 MPLKIP PDCD6IP ZNF629 CENPVL3 SANBR ZNF532 NENF
PPIL3 TRIM28 HMMR SMIM13 GPI ELMO2 NICOL1 HSPB1 MBNL2 ZSCAN26 PIGK PDXK UBE2D2 PRM1 ZNF461 IRAK1 KDELR1 LEPROT BLOC1S3 EEF1E1 ZNRF1 ZNF250 BIN1 GSTM3 CEPT1
MTHFD2L BICD2 RMI2 VDAC1 SVOPL SLC35F2 ERP44 NAP1L1 APOBEC3B PIGB SLC52A2 PGS1 PRKAA2 FARSA APBB1 CDS1 ARIH1 CBLN1 ATP7B TMSB4X BMPR2 FADS6 SLITRK3 LUZP1 KLF4
PCDH10 TSC22D1 SPOCK1 AARD CHMP4A RORA ZNF277 PNPLA8 RDM1 RBMS1 PABPC1L ZNF660 ERICH1 EPCAM ASTN2 APOBEC3C ZNF438 CCDC178 NLRX1 TMEM158 NOL3 ZNF57 ZBED8 ARL5B MAP2K5
MPZ TRADD SUN2 RPUSD3 PIGW RFTN2 ABCG2 NRARP POFUT1 RCC2 ENTPD6 TSSC4 HINT3 KLF6 RND3 NADK RBBP8 SLC2A1 PTPN3 PPP2R5E PLPP7 ZBTB40 CCDC102A CNNM3 INTS12
VWA7 CNIH2 ZNF574 ADAT3 TMEM160 TMEM60 LMO7 TMEM218 FOSL1 ICA1L SMARCA2 MDH2 EXOSC8 FMN2 HMGB1 G3BP1 PRP4K PPM1B ANO6 DTX4 SPATC1L ZMYM2 CWC27 ZKSCAN3 GRIA3
IRAK1BP1 C2orf15 PATJ MOSMO C15orf61 TBC1D16 OPN3 LCP1 BTD HECTD4 PRDM4 TMEM59 PRMT2IP TNFAIP2 TOMM7 CYP4F22 GUF1 CFAP54 ATG2A COQ10A ADRA2C PNMA8C HPRT1 YPEL4 AP3M1
SEMA4A ST8SIA1 ADAMTS10 FPGS MAGIX RPL39L TNK1 UFSP2 NICN1 GPR108 TLE1 ATPAF1 SLC9A8 ZNF217 ADA MFN2 PPIC HSD17B12 PLPP1 CAMSAP1 UPP2 GOLGA4 ENO4 HPS6 EIF4E2
BRCC3 SELENOP CENPV MARS2 KIF16B MT-CYB ANTXR2 UGGT1 MINK1 LETM1 ZNF511 STARD3NL DNMT3B SFI1 CACYBP PLEKHG2 PHETA2 PPP1R8 MTG2 SNX8 GAB1 MTPAP POLD4 CRACD HUS1
MXRA5 KCNK2 STEAP2 RALBP1 SLC37A3 ALDH5A1 COX6B1 CREB3 MARVELD3 ZNF582 KCTD17 WNT3 PDK1 ZSWIM7 UBR1 KIF15 APIP HSPA1L TVP23B MBD5 EHD4 NAXD ESRP2 DRC3 FLNB
ZNF776 RNF26 IL4R MRGBP LYPLA2 PLAC8 GSTO2 EFNB1 TMEM47 TRAF3IP2 LLGL2 GLT8D2 HUNK TRAF5 ZCCHC18 COPS2 OBSL1 LSR C1orf198 EIF3A ZNF558 POLD2 TECPR1 PTP4A3 BTG2
PDCL MUTYH PIGG ATP6V1G2 ZNF747 COL4A5 SPG11 SDHAF4 INTS6L CDH3 SFT2D2 GRINA RAC3 ASB13 MASP1 RPS6KB2 SELENON RFWD3 ELP3 HMGB2 C8orf58 PLEKHG5 AIRIM CSTF2T GPATCH3
CSTF2 FOXP2 SCNN1A PRPF19 SOBP CPSF3 RAP1GDS1 TMC4 MTFP1 TTC23L EPS15L1 PPP1R11 LIAT1 SHISA6 BASP1 RPUSD1 GALNT3 KIRREL1 NUP85 IMMT GPN3 CAPG CMTM5 TMA7 RPS27
THADA FZD2 TBP ADPGK ETV4 CCNH FXR2 RANBP10 MEAK7 PSME3IP1 DNAJA1 ARHGEF4 ZNF322 HIP1R SLC19A1 ZNF672 PPP1R12A PCNA UNC119 BTN2A1 SHC2 PCSK7 JADE1 HOXD1 HDAC11
CHCHD10 TNFRSF12A GIPC2 ATRAID METTL1 CFAP90 GCN1 ZNF493 RASGRF1 VEGFB RNF11 SMAD5 CPEB1 C1QL1 SPACA5 ZFP37 MGAT5 LRIG1 FLNA CLEC16A TMEM53 SLC66A1 DDIAS MLF2 CTNND2
ANKRD6 MAP2K4 ETS1 ATL1 CDC14A CFAP36 ANKHD1-EIF4EBP3 APOL3 MOB1A PDIA5 AGO2 DOCK5 PSMG4 NOC4L LYSMD1 LMBRD1 MIDN H1-3 ACADSB KCNK15 CYSRT1 MICALL2 KCNC1 SESN2 DIABLO
SH3BGRL3 CALCRL AMD1 PLEKHH3 PBDC1 PRRT1 IGFBP3 NARF E4F1 TYRO3 PDE2A PNMA8A UPK3BL1 ATPAF2 MTCL2 POLG2 TOPBP1 USP34 PCNX4 ZNF853 NEMF SCRT1 NRGN HSPA9 H3-3A
SLC67A2 DPH7 EFR3A PSTPIP2 TBK1 ENSA NUP62CL IREB2 GLRX5 TXNDC11 STRN RECQL SLC25A36 SLC46A1 KIF3B TMEM54 LDHA CCDC192 STK24 MED16 VCF2 VDR ELOVL3 TRAPPC14 GLDC
HELZ2 CMIP TNC KLHL25 FAM218A DNPH1 PBLD ADAMTS19 TUBE1 REX1BD ATRX ZFX CIC ATP5F1A ITPA BACE2 CSNK1E REEP4 INPP5E SLC25A37 KCNJ10 B4GALT5 C18orf21 TRAPPC1 PACSIN1
ZKSCAN2 NOP58 CFAP45 FYCO1 ASCC1 ALKBH6 RMC1 PYCR2 MRPL13 FAM111B NUDT21 LCA5L ATP6V1E2 YBX3 MTF1 PRPF3 ADCK2 RPAP1 UBXN8 ISL2 ZNF180 C3orf52 SMNDC1 GUSB ZER1
TRPV4 MAP1LC3A MRPL33 ADCK5 ALDOC TRMT5 PCM1 ZHX1 TRAF7 DNAJB9 ATMIN SLC25A23 S100PBP HNRNPM QSER1 C9orf43 MARS1 NUP188 MRPL27 VWCE NRM GNG7 UBE2B DNMT3A TIAL1
ZNF839 YTHDF1 DISP2 ZNF304 GEMIN4 AP1S1 DCAF10 ASPM CHDH PHF21A KRTCAP3 ST8SIA2 ZSWIM8 SMURF1 AKAP8L BNIP3 BBS7 TSLIG3C KLHL26 SERINC5 ADAMTS15 ADPRH KCTD9 TCTN1 RAB11FIP4
UBE2T CHMP1B SMG1 BLVRA KRABD2 SEMA3A NELFA HPS4 CALR CEP72 AMN1 BZW2 KCNH5 STAT2 CYP2R1 RPL32 ERCC3 KLHL22 CFAP97 PAK5 BCAT2 ATF2 PDCD11 GALNT13 MSL1
PHF2 PTPRH TNRC6A DNAH14 SLC61A1 ATP6V0E2 ERN1 TPM4 IGSF3 ARHGAP27 YAF2 NSD1 GPN2 POLR1A TPD52L2 EIF3J SMPD2 PRKAR1B TUBB4A ATP1A3 KIZ PRDM5 CHST6 GALNTL5 CDK5RAP2
DLX5 SMCO4 ENTPD7 SEMA7A OSBPL2 WDR55 ZNF605 NRXN3 PCDH8 SLCO5A1 MEST PBRM1 CMC2 GPR39 TMEM9B NOP16 MTX3 FKBP14 RPAP2 GDAP2 RNF113A AKAP11 SLC33A1 SETD7 POLR3C
TINCR POLR2L ANKRD17 CCDC191 EFTUD2 FARP2 ZNF165 SLC10A7 SNIP1 E2F1 SH2D3A XRN1 FAM204A MPDZ SH3BP4 PAK6 LYPLA1 RLN1 ALDH1L2 C19orf12 PSPH NAPA WDR81 SCHIP1 LYAR
CAVIN3 SOX12 PTPN14 HM13 CCDC102B SFT2D1 TST ZDHHC3 RFX3 ARID4A TBCEL PRICKLE1 SELENOT EIF6 IL17RB CPAP ASL THOC2 LY6G5C SPIN3 PPP2R2B ZNF460 RPIA PDE5A ZNF132
BRMS1 FAM174B ACTR1A PPP2R5C GPRIN3 ANAPC16 CPE MED12 BCKDHA CDKN2D SRP54 CYB5B RPL13A WASF2 POLR2K PRKCI SYT13 NBPF3 RASSF4 NEGR1 SAFB PRPF38A EXTL3 SETX SHISA5
VPS13D THBS4 CDH24 CDK11B SUPT16H ZSCAN16 ZNF420 UBR5 SLC35G2 RTN4 CENPN ZNF587 SHISA2 PHF14 COL6A2 ARRDC3 IFTAP RPL23A MAP6D1 RAB14 PLEKHG3 ACOX3 CYB561D1 EFCAB7 SNX25
PAPOLA ZNF253 STK16 CHTOP ACTMAP SLC25A18 CXXC1 SLC17A5 B3GNT4 NDNF TEN1 DCAKD RNF103 CPOX DNAJC7 ALDH16A1 IFIT5 PIGZ PCYT1A ATP6V1F IZUMO1 DBF4B CERS5 PDE4A ANGEL1
ELP2 STK35 TLE4 MZF1 TRAPPC11 EBF1 DRG2 NDUFAF3 IFRD1 UCK2 PDXP COG4 TMEM14A LRSAM1 BCAP29 TMEM120A ZC3H10 RRP1 CORO6 ZNF26 MLF1 GLMP YPEL1 RBPJ SCLY
TIGD5 IER3IP1 SLC8B1 PPP1R35 HDHD2 SPATA1 DOK5 IKBIP ATP2B4 LAMC3 ZNF138 LRP8 RAB4A BUB3 NTN4 ANXA3 MRPS11 SLC4A8 H2BC17 PPP3CB A1BG DUSP16 ARPC1B PRDX6 CCZ1B
PDZD2 OTUB1 AP5Z1 HCN1 ITGAE USP27X OAZ2 CNP MAGEL2 RDH13 PTPRD FHIP2A CASP3 CTR9 TMEM42 CXXC4 TRPV6 AEBP2 AGAP3 ACACA VEZF1 TGFBR3 MTSS1 ALAS1 SEC22B
GPR19 SPAG4 SLC38A3 MSRA TARS2 BFSP1 UNC13D DCXR IGSF9 DNALI1 ZNF396 HACL1 CEP76 CYP4V2 MAP1S ARPC5L DNAH12 SASH1 GALNT11 PPP3R1 UBE2E2 QTGAL INKA1 WDR26 FANCB
RBM33 PRPS1 ZWINT U2AF1L4 CCDC120 ZNF234 CDR2L POLR3B TYW3 SCD5 GNL3 PDLIM4 DCTN1 CCDC163 TRMT10A C19orf25 MRPL10 USP32 CERS6 NHEJ1 IPO4 ROPN1L RELL1 TMEM165 JMJD1C
RSPH1 FDPS NT5C3B KXD1 SCN8A SLC39A13 AARS1 C12orf60 KCNG1 ZNF429 RAF1 EML2 SMCHD1 GSDMB CLASP1 SULT1C4 TMEM69 SPAG7 RANBP17 NCOA5 NAB1 ABHD12 PDSS1 EEF1E1-BLOC1S5 DAP3
SLC60A2 SEMA3F DRC5 GTF2A1 MKLN1 THAP11 LETMD1 BIN3 LZTS1 PCLAF SLC7A6OS CCDC43 EEIG2 PPP4R1 ADPRS ARL5A SEPTIN8 WDR91 TGFBR2 DMAC2 WAPL C16orf46 SPAST TMEM161B CSPP1
PML NARS2 MRPS22 ASB3 HSF1 MAN2A1 CHST9 ERGIC3 ZFAND2B ZZZ3 THEM4 MTHFR VWDE PDSS2 ANO2 LRRD1 ZNF695 CNOT11 SLC2A13 LPAR6 TANGO2 PIGL FKBP7 GSE1 KLHDC8A
LIPT2 DALRD3 POLR1F LIG4 RBM10 SETDB2 BLOC1S2 PHLDB1 ZNF583 MXI1 LYRM4 MTMR7 TGFBRAP1 BCS1L RPL30 BEND3 SLC35E2A SYT4 PRKAR2B KLHL11 AIMP2 H2BC15 MEIS2 CAPN7 NMRK2
NAT9 FBXO41 ZNF639 SIRT2 TTPA PUS7 PMVK GRK2 SSX2IP ZNF8 GINS2 POLR2A SPAG17 TAF4 SMTNL2 DHX40 IFT46 RHPN1 ISCA1 JMJD4 MED17 FUBP3 SLC15A2 GOLGB1 TMEM63B
TMEM266 WDR20 CCDC126 RNF214 KCNS1 NSMF AR TRIM59 TREX2 TTC38 CST3 FILIP1L TNS3 CCS MRI1 ARK2N NOB1 RBM28 ILF2 H6PD TTLL13 MYO1C JARID2 ANKRD50 ZNF462
ST3GAL4 ABTB3 AURKC STK4 AP3D1 WDR87 SPATA6 GEN1 NOTCH1 CYTL1 PRAG1 SMARCD3 NOD2 TMEM161A AFG3L2 ADAMTS14 C10orf105 PRORP C3orf18 ELF1 PIP5K1A SLC30A1 REEP5 VRK3 SEC23IP
COL11A2 IRS1 EXTL1 SPTY2D1 MIA2 NR4A3 CAPN5 FJX1 CASP7 MAGED1 ELAVL1 PLAT TOP2A RGL1 ING5 TJP3 AXIN2 HOMEZ UBE2W ACP2 GNPDA2 UBXN4 MON1B LRPAP1 FANCL
GOPC SPRY1 DGKK ANKMY1 GPS1 NPTN CPAMD8 EDN1 ATL2 POLR1E SNAP23 STAM ZCWPW1 ABL1 FBXW5 NPY1R USP21 POLR1B PEX26 RNF169 MIPEP ASB7 HROB SMC3 PNN
NTAN1 CDADC1 ZCCHC17 MPC2 NKAIN3 NDUFA6 PROCR NOP9 UTP4 CKAP4 NDST3 TTPAL UTP14A ZNF585B NET1 TMEM229A GIGYF2 ADAT1 ATP6V0E1 DNAJC9 MYH9 SNF8 ZNF491 CPXM2 METTL4
DHX33 ASB1 LOXL2 HSPA5 AKR7A2 RSF1 LRP10 CPS1 MGAT4B SNX6 TDRKH SERTAD1 ODF2L RPE TRERF1 ANKRD46 ACAA1 PARP15 TOR1AIP2 PCMTD2 MTHFS ARMCX2 ZNF641 C1orf50 CSRNP3
GID4 PITPNA SMC6 NUDT1 ADAMTS1 COQ7 CGGBP1 HTR3A PEX5L ZNF843 SLC4A4 EEF1AKMT3 TBC1D17 LTBP3 NFE2L2 NKAIN1 RHOBTB1 ZNF341 ASMT NFKB2 LARP1B EPM2A MCOLN1 SLC1A4 MYT1L
PAK4 CAMTA2 ISOC1 ZFAND2A TMX3 HNRNPDL KIAA0586 CHPF SUPT5H RRM2B JPT1 STEAP4 ACOXL CIRSR TSPYL1 RAB28 POU2F2 HRK NDST1 STX17 C4orf36 HIVEP2 GNPDA1 CLN5 PDCD4
C10orf53 G0S2 PDZRN3 BRINP1 LYSMD3 CR2 CCNB1 PROM1 PFN1 ELF2 TLN2 POLDIP2 RNF139 DPY30 GPR158 GALNT12 WDR18 RHOT2 SMIM26 TJAP1 GNS GATAD2B RAVER2 EFNA4 LACTB2
ENGASE TUBA4B TBC1D5 NDE1 B9D2 KCNMB4 APLN LDHC METTL24 RHOJ DEMA1 ZNF398 IST1 PAQR3 VAV2 AGPAT1 PRPF18 MUC1 SIRT7 OLFM1 HIGD2A ISCU IRAK2 PIGQ GAMT
RPS9 C1orf216 GAS2 SGMS1 NAPRT ANAPC7 ITGA7 ABCB10 HK2 EHMT2 ZNF771 CTH INA PRMT1 CASK PA2G4 CDC25C RCN1 DACT1 ZNF395 C2CD2L WWOX PLS3 WSCD2 RITA1
CENPM FXYD5 CNIH4 ZNF850 IL1RAP KIAA1958 BLZF1 ZNF407 RETREG1 LSG1 SLC41A2 CKS1B RC3H1 PKP4 LRIG2 TRUB1 NFKB1 QTRT1 CARM1 MYL5 FAXDC2 SCOC MAF ARPC1A MT1E
TYSND1 RELL2 CTDSPL2 DSN1 CRISPLD1 DNAJB12 FAM124A AK4 TIMP3 CUL7 CDK13 ZDHHC16 ATP5MG NSL1 SNX7 SACK1G VPS37A SMOC1 NARS1 SLC9A6 CCDC14 KLHL6 KMT2A KIT ELP1
C22orf39 OTOG TEX9 THNSL2 TECR CLTCL1 WDR83 CSNK1G3 AQP4 SMG7 IKBKG TMEM17 KDM7A NVL DNAJB5 NOL11 RADIL ERI1 MECR TSNAXIP1 CELF5 SIRT6 C11orf96 CHGA LRRC14
BEX3 GSX2 SLC1A1 NRL ARK2C TP53BP2 TRAPPC6B USP3 CD63 MC5R MMD KCNK5 CFAP69 FGD4 USP19 ZBED11 HSD17B4 ATF7-NPFF CNR1 FKBP2 RIMKLB ARHGAP12 ADORA1 CKAP2 CHAC1
DDX51 TREX1 NEU1 SEPSECS ITGB4 CLDN1 CARF ATP4A FEZF1 KAT14 MRPL38 UVRAG MYO1D DHRS13 RBM26 IQCE ZC3H13 NT5C2 SIRAL1 POR XRCC4 WDR62 RNMT ASH1L NDUFS1
PTPN1 REPS1 UBXN6 CCDC106 SERF2 LDAH CRABP2 DPH3 EEF1AKMT1 METTL5 EIF3M SZT2 TMCO6 SLC18B1 NIPSNAP1 DSE PPP1R16B ZNF790 CC2D2A LYSMD4 MMS22L PPP1R10 SAMD4B PKHD1L1 ENOX2
SDF2 IGFL4 UNC5D CEP170B PLCXD2 TSLIG3A ZNF518A PSMG3 CCDC171 TMEM164 ACTN4 ACSF3 ARHGAP32 GSK3B AMIGO3 IQGAP1 BAG6 ZNF19 UBE2G2 RAB3IP RALGPS2 MBOAT1 MBOAT2 STIP1 MIGA1
STX18 TIPARP PABPC5 P3H4 MEIS3 NT5M SENP1 GBF1 PRDX1 KCTD2 SLITRK5 MCU RAD50 MCUB ADH5 SMPD3 SPPL2B RNF166 HSD3B7 RCOR2 ZNF644 COG7 MIA3 EPHX3 TRIP4
DISC1 IGF2R CORO1C SNU13 LEMD3 C19orf38 TMTC3 NXN FAM216A FBXO7 FARS2 SOWAHC APBB2 LCLAT1 ACTL6A WDTC1 AIDA MARVELD2 MAD2L1 SLC24A1 CCNI NFAT5 SORCS2 PNMA2 NOD1
NFIB ME2 RABEP2 SRGAP1 ABLIM1 VSNL1 GORAB ZNF286B MRPL46 ITPKC CX3CL1 ENC1 AHCY GTPBP10 SEC31A SPATA24 PUM3 ALPK2 MANEAL AGRN PLIN5 MFHAS1 MSL3 RGS12 TMEM126A
CYB5A COX7A2 DAP ATP5MF MYL12A SAMD14 CALB2 DDI2 LRBA ESF1 PIGT ALDH4A1 WNT9B EXO1 APEX2 NOXA1 COQ6 MRPL48 SIN3B ZNF835 ROBO2 ZNF780B NIT2 VPS9D1 ARSG
MYB UBE2L5 B2M CRKL COPS9 CDKAL1 CSE1L GNG2 EMP3 ZNF142 HMGCLL1 GON4L SEPTIN7 MYH10 TCEAL7 TXNDC9 DHDH DAGLB TMEM260 GAK ZNF189 ZNF354B CEP295 INTS6 UNC50
ACSL4 BACH1 ZNF652 SSBP3 CMPK2 DZIP1 MCUR1 RPL14 DEAF1 MYO6 UBC SNAP47 PHLDA1 LARP1 TRMT2A IGDCC3 RRP12 FAAP24 ACTR2 ABRAXAS2 GRIN2D SLC7A7 ARFIP1 CABLES1 ALOX12
CDKN2C FAM151B PDGFD SBF2 CCDC47 KLC1 DDX10 F2R STON2 TBC1D23 FOXD1 FAF1 PTPRA STOML1 WDFY1 NEK11 VRK1 PARG CPSF2 CDCP1 ZNF394 STRADA CLN3 MAP2K6 SLC38A10
DPYD SYT6 ZFYVE27 RTL8B TCHP ZNF569 H3C1 CHML PRPSAP2 NUDT17 SLC25A16 NUS1 DDX24 MRPL2 PLEKHF1 MEIG1 THUMPD2 ANGPTL4 TAF9 CUL4B ACOT9 FBXO43 NTRK3 CUL1 INTS3
TLE5 TOGARAM2 TADA1 KMT5A TM2D1 MAPK12 TBCK ZSCAN12 WHAMM ITGA2 FNDC3B TBC1D4 NDUFA8 CHAF1B VPS13C DPYSL5 COG1 KCTD19 POMK TYW1B EPHA6 INTS14 MRPL4 SFRP2 SMAD1
MALSU1 SYCP2L LMAN2L CCDC144NL SLC50A1 HPF1 H2BC11 TIGD1 THEM6 TGFB2 AP1G2 TXLNA MED31 KIAA2013 BRWD3 RIPOR2 ARSA LRRC63 IGSF22 OTUB2 ZNF565 MICAL1 FIBCD1 SETD3 ITPRIPL1
MYCBP GRIK4 UBR2 ZNF575 GLT8D1 VPS11 DPM3 NSUN7 ABCB8 YIF1A GRIA1 AKAP3 CYC1 MISO1 DSP MPHOSPH8 KCNE5 FBXO6 CLCN3 BRPF3 SEC23B ARPP19 ZNF613 CHLSN SUSD3
TMEM45A EFHB TARBP2 ZNF785 PGF TCAIM CLN8 LCN2 ANGPTL6 DHPS ACTN3 RNF185 DNAJC18 RNF13 KLF15 C1QTNF5 CYGB LRR1 SPIN2A LHFPL6 CHST12 ARL11 ZNF146 ARRB2 METTL15
